# CAMTA1 (calmodulin binding transcription activator 1)

Organism: Homo sapiens
Source: ChEA3 tissue library, endocrine glands
Content: genes co-expressed with the factor in samples of this tissue

Co-expressed genes (300):
RPS26P3 CRLF2 ATCAY MAGEB10 PRAM1 TVP23A FCAR AC068522.4 RP11-190G13.4 RP11-25I15.1 CHRNA5 TZMP1 HES2 MDS2 TBXA2R NDUFB2 RP11-288G3.3 LRRD1 AP000662.9 FTH1P12 SEC14L5 RPL5P22 COA6 RP11-571F15.3 RPL29P12
GAPDHP58 CDKN2D TMEM236 RUNDC1 SLC7A14 RP5-827C21.1 RP11-490G8.1 EGFL8 OLA1P3 PRR5 ELP6 ADAM29 USHBP1 UBBP1 RPS26P11 RP11-214O14.1 SURF2 MKRN9P RPL12P38 GAPDHP65 NDUFS8 SNRPB2 RP11-531F16.3 ZNF716 PSMD9
BRDT KDM4D FTH1P16 ZNF225 AC004158.1 FUT2 SEM1 REX1BD RPL7AP8 NDUFB7 L1TD1 CTB-167G5.6 CATSPERG CTD-2179L22.1 SMIM11B CRTAM HOGA1 UQCRFS1P1 ZNF99 PACRG PNMA2 FRMD1 AC016708.2 RPL23P11 NACA4P
RP1-217P22.2 SCRG1 TRUB2 RP11-343B5.1 CTD-2568A17.1 ACTR6 KRTAP9-6 FAM153CP RSPH10B2 RPL39L RP11-597D13.7 DOCK8-AS1 RP11-346I3.2 IGFL4 RSPH10B FABP3 RPL7AP30 RASSF9 PRR4 TRAPPC2 ZFP42 CLEC3A AB019441.29 DYNLRB1 RPL4P1
RDH5 NDUFA2 NDUFV2P1 COQ5 A1BG ATP5F1BP1 RNF222 FSAF1 LRRN4CL RP11-824M15.3 EXD1 FLJ42102 RP11-378G13.2 IFITM2 GAPDHP70 RP11-722G7.1 USE1 SLC22A9 TCEANC2 PABPC3 FIS1 PPP4C FTH1P8 RP11-570L14.1 EXOSC8
RP11-941H19.2 SLCO1A2 MEI1 KLHL30 GUSBP3 IZUMO1 HERC2P5 CABYR RPL6P27 LRTOMT UMPS S1PR2 HERC2P8 BNIP3P1 RPSAP61 HUNK NAP1L6P SLC47A2 SLC35E4 IMMP1L UQCR11 MRPL54 RP11-507M3.1 RBP1 AC110926.4
RP11-115A15.2 TYRO3 RP11-220D10.1 GAPDHP38 STRC RP11-669B18.1 RIDA ACTMAP NIM1K CHST9 DBF4B TMEM70 TNFRSF9 OR7D2 GAPDHP23 SPATA31A7 ATP5MC1 C9orf85 FAM86B3P ZNF141 GRAMD1A PIGP AC007192.4 MAST1 RPL37P2
HSPA8P1 HRC AC092610.12 RP11-190C22.1 RP13-93L13.2 NGDN SETD6 FMC1 TRIM73 LGALS9C ELAVL2 NDC80 ZNF585A RP11-369G6.2 AKR1B1P4 FTH1P23 RPL5P23 FBXO24 CEP126 RP11-557J10.3 RP11-346C16.4 AC063976.7 AP000936.1 FAUP1 NDUFA13
AC018738.2 CTD-2245F17.3 RP11-247I13.3 ARHGAP42P4 ATG10 ASPSCR1 RPL17P50 TMEM170A RP11-613M10.9 PNLIPP1 CTD-2194F4.2 AC011380.8 COX5A DMC1 AC243587.1 HMGN2P5 IFT56 STMND1 NUDT19 RPL36AP51 HYPK AMDHD1 RPL5P8 CSMD2 RPL10AP1
TMEM208 LAMTOR5 ZNF669 TUBB4AP1 GIPR CSTL1 SNX29P2 AC145141.1 PMCHL2 RP11-24H1.1 COX5B CCDC150 CCDC74BP1 NAIF1 RP11-216N14.7 H3-5 DCTN3 RPL10P15 SPAG16 CTD-2290C23.1 RUNDC3A EFCAB3 CTC-260F20.3 R3HDM4 MIF
ZIM3 SPINK1 C5AR1 ANAPC15 EXOSC7 C11orf58 UQCRFS1 RPL5P29 HSPB9 RP11-137N23.1 AC107983.4 TOMM5 QTMAN RP11-108M9.5 GLB1L3 ACTR3B ATP5F1AP2 MBD5 NANOG MTND4P30 RBMXP2 RP11-718B12.1 RPS7P11 NINJ2 RP11-104C4.6
OTUB1 RGS22 FUT1 BRF2 CEACAM8 HBZ SUMO2P3 EEF1A1P17 ATP6V0B RPS11P1 HNRNPUP1 RP11-428O23.1 OR1N2 SPATA2P1 SPAG11B CH17-8C20.4 RPSAP3 RPS3AP5 CYP3A4 RP1-278E11.3 UBBP4 RP11-74M13.4 RPS26P13 NIPAL2 AC023491.2
